BCAS2 (Homo sapiens): relations recorded in curated interaction databases

BCAS2 interacts with AAR2 (BioGRID) [PMID 33961781]; ACIN1 (BioGRID) [PMID 22939629]; ACY1 (IntAct/BioGRID) [PMID 32296183]; AIMP2 (IntAct/BioGRID) [PMID 25416956, 31515488, 32296183]; ANKHD1 (BioGRID) [PMID 34133714]; AQR (IntAct/BioGRID) [PMID 28502770, 33961781]; BAG2 (BioGRID) [PMID 33961781]; BLK (HPRD) [PMID 12406557]; BRD3 (BioGRID) [PMID 31753913]; BRD4 (BioGRID) [PMID 32416067, 35987950]; BUD31 (IntAct/BioGRID) [PMID 28502770, 33961781]; CALCOCO2 (BioGRID) [PMID 33545068]; CASC3 (IntAct) [PMID 28502770]; CCDC12 (BioGRID) [PMID 33961781]; CCDC120 (IntAct/BioGRID) [PMID 32296183]; CCDC17 (IntAct/BioGRID) [PMID 32296183]; CCPG1 (BIND) [PMID 15694360]; CDC40 (IntAct/BioGRID) [PMID 28502770, 33961781]; CDC5L (IntAct/BioGRID) [PMID 11101529, 20176811, 20467437, 21536736, 22365833, 22939629 and 5 more]; CHD3 (BioGRID) [PMID 28977666]; CHD4 (BioGRID) [PMID 28977666]; CIT (BioGRID) [PMID 31586073]; CNOT4 (BioGRID) [PMID 34133714]; CPSF6 (BioGRID) [PMID 35271311]; CPSF7 (BioGRID) [PMID 34133714].
BCAS2 interacts with CRNKL1 (IntAct/BioGRID) [PMID 28502770, 33961781]; CSNK2A1 (BioGRID) [PMID 33961781]; CSNK2A2 (IntAct/BioGRID) [PMID 23455922, 32707033]; CTNNBL1 (IntAct/BioGRID) [PMID 20176811, 26344197, 35271311]; CUL1 (IntAct/BioGRID) [PMID 21145461]; CWC15 (IntAct/BioGRID) [PMID 20176811, 28502770, 33961781]; CWC22 (IntAct) [PMID 28502770]; CWF19L1 (BioGRID) [PMID 33961781]; CWF19L2 (BioGRID) [PMID 33961781]; CYLD (BioGRID) [PMID 27591049]; DCTN2 (BioGRID) [PMID 34079125]; DDRGK1 (BioGRID) [PMID 32807901]; DDX23 (BioGRID) [PMID 26344197]; DHX35 (BioGRID) [PMID 33961781]; DHX8 (IntAct/BioGRID) [PMID 28502770, 33961781]; DISC1 (BioGRID) [PMID 33961781]; DMRTB1 (BioGRID) [PMID 34133714]; DNAJC17 (BioGRID) [PMID 33957083]; DOT1L (BioGRID) [PMID 35850772]; DSN1 (IntAct/BioGRID) [PMID 26186194, 28514442, 33961781]; DUT (BioGRID) [PMID 34133714]; ECM1 (IntAct/BioGRID) [PMID 32296183]; EED (BioGRID) [PMID 24457600]; EFTUD2 (IntAct/BioGRID) [PMID 22939629, 28502770, 28515276, 33961781]; EIF4A3 (IntAct/BioGRID) [PMID 23084401, 28502770].
BCAS2 interacts with EIF4ENIF1 (BioGRID) [PMID 34133714]; EMILIN3 (IntAct/BioGRID) [PMID 32296183]; EMSY (BioGRID) [PMID 26841866]; ENKD1 (IntAct/BioGRID) [PMID 32296183]; EP300 (BioGRID) [PMID 21988832]; EPB41L2 (BioGRID) [PMID 33961781]; ERLEC1 (BioGRID) [PMID 33961781]; ESR1 (BIND/IntAct/BioGRID/HPRD) [PMID 15694360, 31527615]; ESR2 (BIND/BioGRID/HPRD) [PMID 15694360, 29509190]; ESS2 (BioGRID) [PMID 33961781]; ETV6 (BioGRID) [PMID 32296183]; FAM167A (IntAct/BioGRID) [PMID 28514442, 33961781]; FAM86C1P (IntAct/BioGRID) [PMID 32296183]; FBXW7 (BioGRID) [PMID 25720964, 29346117]; FGFBP1 (BioGRID) [PMID 33961781]; FHIT (BioGRID) [PMID 34133714]; FOXP1 (BioGRID) [PMID 32296183]; FZR1 (BioGRID) [PMID 33306668]; GABARAP (IntAct) [PMID 20562859]; GCC2 (BioGRID) [PMID 33961781]; GCFC2 (BioGRID) [PMID 33961781]; GFAP (IntAct) [PMID 32814053]; GOLGA2 (IntAct/BioGRID) [PMID 25416956, 27107012, 31515488, 32296183]; GPATCH1 (BioGRID) [PMID 33961781]; H2AC4 (BioGRID) [PMID 33961781].
BCAS2 interacts with H2AC8 (BioGRID) [PMID 33961781]; H4C1 (BioGRID) [PMID 30804502]; H4C11 (BioGRID) [PMID 30804502]; H4C12 (BioGRID) [PMID 30804502]; H4C13 (BioGRID) [PMID 30804502]; H4C14 (BioGRID) [PMID 30804502]; H4C15 (BioGRID) [PMID 30804502]; H4C16 (BioGRID) [PMID 30804502]; H4C2 (BioGRID) [PMID 30804502]; H4C3 (BioGRID) [PMID 30804502]; H4C4 (BioGRID) [PMID 30804502]; H4C5 (BioGRID) [PMID 30804502]; H4C6 (BioGRID) [PMID 30804502]; H4C8 (BioGRID) [PMID 30804502]; H4C9 (BioGRID) [PMID 30804502]; HGS (IntAct/BioGRID) [PMID 25416956, 31515488]; HMGB1 (IntAct/BioGRID) [PMID 29721183]; HNRNPA0 (BioGRID) [PMID 22939629]; HNRNPLL (BioGRID) [PMID 34133714]; HSF2BP (IntAct/BioGRID) [PMID 32296183]; HSPA1A (BioGRID) [PMID 32687490]; HSPA1B (BioGRID) [PMID 32687490]; HSPA7 (BioGRID) [PMID 32687490]; HSPA8 (IntAct/BioGRID) [PMID 20176811]; IFI16 (BioGRID) [PMID 31665637].
BCAS2 interacts with IFI35 (IntAct/BioGRID) [PMID 32296183]; IKZF3 (IntAct/BioGRID) [PMID 25416956, 31515488]; INPPL1 (BioGRID) [PMID 33961781]; ISY1 (BioGRID) [PMID 33961781]; JPH3 (IntAct) [PMID 32814053]; JUN (IntAct) [PMID 25609649]; KDM4D (IntAct/BioGRID) [PMID 24981860]; KIF23 (BioGRID) [PMID 31586073]; KLF11 (IntAct) [PMID 32814053]; KRT20 (IntAct/BioGRID) [PMID 32296183]; KRT222 (BioGRID) [PMID 33961781]; KRT27 (IntAct/BioGRID) [PMID 32296183]; KRT31 (IntAct/BioGRID) [PMID 32296183, 33961781, 34133714]; KRT34 (IntAct/BioGRID) [PMID 32296183]; KRT35 (IntAct/BioGRID) [PMID 32296183]; KRT36 (IntAct/BioGRID) [PMID 32296183]; KRT37 (IntAct/BioGRID) [PMID 32296183]; KRT40 (IntAct/BioGRID) [PMID 25416956, 33961781]; KRT75 (IntAct/BioGRID) [PMID 32296183]; KRTAP19-6 (IntAct/BioGRID) [PMID 32296183]; KRTAP8-1 (IntAct/BioGRID) [PMID 32296183]; LAMP2 (BioGRID) [PMID 22939629]; LARP4 (BioGRID) [PMID 34133714]; LARP7 (BioGRID) [PMID 29845934]; LIN28A (IntAct/BioGRID) [PMID 33961781, 34816099].
BCAS2 interacts with LINS1 (BioGRID) [PMID 33961781]; LMNB1 (BioGRID) [PMID 35271311]; LMO1 (IntAct/BioGRID) [PMID 32296183]; LMO2 (IntAct/BioGRID) [PMID 32296183]; LMO3 (IntAct/BioGRID) [PMID 32296183]; LMO4 (IntAct/BioGRID) [PMID 32296183]; LRRK2 (IntAct) [PMID 31046837]; MAGOH (IntAct/BioGRID) [PMID 23084401]; MAGOHB (IntAct) [PMID 28502770]; MAP3K2 (IntAct/BioGRID) [PMID 32707033]; MBNL1 (BioGRID) [PMID 34133714]; MCC (IntAct) [PMID 17353931]; MCM5 (BioGRID) [PMID 26344197]; MED29 (IntAct/BioGRID) [PMID 32296183]; MEN1 (BioGRID) [PMID 35850772]; METTL23 (BioGRID) [PMID 33961781]; MIIP (IntAct/BioGRID) [PMID 32296183]; MKRN1 (BioGRID) [PMID 32460013]; MOB3C (BioGRID) [PMID 37536630]; MYC (BioGRID) [PMID 29467282, 30415952, 35013218, 36424410]; MYCN (BioGRID) [PMID 35013218]; MYOZ3 (IntAct/BioGRID) [PMID 32296183]; NCSTN (BioGRID) [PMID 22939629]; NDEL1 (IntAct/BioGRID) [PMID 28514442, 33961781]; NFX1 (BioGRID) [PMID 31059266].
BCAS2 interacts with NIP7 (BioGRID) [PMID 34133714]; NPM1 (BioGRID) [PMID 35271311]; NR2C2 (BioGRID) [PMID 30463901]; NUP58 (IntAct) [PMID 32814053]; NXF1 (BioGRID) [PMID 22658674]; OBSL1 (BioGRID) [PMID 24711643]; ODF2 (IntAct) [PMID 35709258]; OIP5 (IntAct/BioGRID) [PMID 32296183]; PAX5 (IntAct/BioGRID) [PMID 32296183]; PCBD2 (IntAct/BioGRID) [PMID 32296183]; PCF11 (BioGRID) [PMID 26344197]; PCP4 (BioGRID) [PMID 33961781]; PFDN5 (IntAct/BioGRID) [PMID 32296183]; PGR (BIND/BioGRID/HPRD) [PMID 15694360]; PLAGL2 (IntAct/BioGRID) [PMID 32296183]; PLEKHA4 (BioGRID) [PMID 31091453]; PLEKHF2 (IntAct/BioGRID) [PMID 32296183]; PLRG1 (IntAct/BioGRID) [PMID 17353931, 20176811, 21536736, 22939629, 26344197, 28502770 and 2 more]; PNN (BioGRID) [PMID 33961781]; POT1 (BioGRID) [PMID 21988832]; PPARG (BIND/BioGRID) [PMID 15694360]; PPIE (IntAct/BioGRID) [PMID 26186194, 28514442, 33961781]; PPIL1 (IntAct/BioGRID) [PMID 28502770, 33961781]; PPP4C (IntAct/BioGRID) [PMID 27880917]; PRCC (IntAct/BioGRID) [PMID 28514442, 33961781].
BCAS2 interacts with PRKG1 (IntAct/BioGRID) [PMID 32707033]; PRKN (BioGRID) [PMID 35987950]; PRKRIP1 (IntAct) [PMID 28502770]; PRP4K (BioGRID) [PMID 35271311]; PRPF19 (IntAct/BioGRID) [PMID 20176811, 21536736, 22365833, 22939629, 24443570, 26344197 and 6 more]; PRPF3 (BioGRID) [PMID 22939629]; PRPF8 (IntAct/BioGRID) [PMID 22365833, 28502770, 28515276, 33961781, 34079125]; PRRC2B (BioGRID) [PMID 34133714]; PSMD3 (BioGRID) [PMID 26344197]; PTBP3 (IntAct) [PMID 22575643]; QKI (BioGRID) [PMID 34133714]; RABGAP1 (BioGRID) [PMID 33961781]; RAF1 (BioGRID) [PMID 36244648]; RARA (BioGRID) [PMID 35271311]; RBM22 (IntAct/BioGRID) [PMID 28502770, 33961781, 34133714]; RBM39 (BioGRID) [PMID 22939629, 35271311]; RBM4B (BioGRID) [PMID 33961781]; RBM6 (BioGRID) [PMID 35271311]; RBM8A (IntAct) [PMID 28502770]; RBPMS (BioGRID) [PMID 34133714]; RC3H2 (BioGRID) [PMID 30209976]; RNF2 (BioGRID) [PMID 24457600]; RNGTT (BioGRID) [PMID 27432908]; RPA1 (BioGRID) [PMID 24332808, 24443570]; RPA2 (BioGRID) [PMID 24332808, 24443570].
BCAS2 interacts with RPA3 (BioGRID) [PMID 24332808]; RPL5 (BioGRID) [PMID 34133714]; RPS10 (BioGRID) [PMID 26344197]; SAXO4 (IntAct/BioGRID) [PMID 32296183]; SCARB2 (IntAct/BioGRID) [PMID 30833792]; SF1 (IntAct/BioGRID) [PMID 22365833]; SF3A1 (BioGRID) [PMID 35271311]; SF3A2 (IntAct/BioGRID) [PMID 17332742]; SF3B1 (BioGRID) [PMID 35271311]; SF3B3 (BioGRID) [PMID 26344197]; SF3B4 (IntAct/BioGRID) [PMID 22365833]; SF3B6 (BioGRID) [PMID 22939629]; SLAIN1 (BioGRID) [PMID 34133714]; SLU7 (IntAct) [PMID 28502770]; SMARCD1 (IntAct/BioGRID) [PMID 32296183]; SNIP1 (BioGRID) [PMID 30404004]; SNRNP200 (IntAct/BioGRID) [PMID 22939629, 25849387, 28502770, 33961781]; SNRNP40 (IntAct/BioGRID) [PMID 28502770, 33961781, 37689310]; SNRNP70 (BioGRID) [PMID 29802200]; SNRPA (BioGRID) [PMID 35271311]; SNRPA1 (IntAct) [PMID 28502770]; SNRPB (IntAct/BioGRID) [PMID 28502770, 35271311]; SNRPB2 (IntAct/BioGRID) [PMID 28502770, 35271311]; SNRPC (IntAct/BioGRID) [PMID 32296183, 35271311]; SNRPD1 (IntAct/BioGRID) [PMID 22939629, 28502770].
BCAS2 interacts with SNRPD2 (IntAct) [PMID 28502770]; SNRPD3 (IntAct) [PMID 28502770]; SNRPE (IntAct/BioGRID) [PMID 28502770, 33961781]; SNRPF (IntAct/BioGRID) [PMID 28502770, 35271311]; SNRPG (IntAct) [PMID 28502770]; SNRPN (BioGRID) [PMID 33961781]; SNU13 (BioGRID) [PMID 22939629]; SNW1 (IntAct/BioGRID) [PMID 20467437, 28502770, 33961781, 34133714]; SNX27 (BioGRID) [PMID 34315543]; SOX2 (BioGRID) [PMID 34732716]; SPMIP5 (IntAct/BioGRID) [PMID 32296183]; SPMIP6 (IntAct/BioGRID) [PMID 32296183]; SRRM2 (IntAct/BioGRID) [PMID 16159877, 28502770]; SRSF10 (BioGRID) [PMID 22939629]; SSRP1 (BioGRID) [PMID 35271311]; STIP1 (BioGRID) [PMID 33239621]; SUZ12 (BioGRID) [PMID 24457600]; SYF2 (IntAct/BioGRID) [PMID 28502770, 28514442, 33961781]; TADA3 (IntAct/BioGRID) [PMID 26186194, 28514442]; TCF4 (IntAct/BioGRID) [PMID 25416956, 31515488]; TCHP (IntAct/BioGRID) [PMID 32296183]; TFIP11 (BioGRID) [PMID 33961781, 34133714]; TFPI (BioGRID) [PMID 22939629]; TOP1 (BioGRID) [PMID 35271311]; TP53BP2 (BioGRID) [PMID 32296183].
BCAS2 interacts with TRAF1 (IntAct/BioGRID) [PMID 27107012]; TRIM28 (BioGRID) [PMID 29955894]; TRIM67 (BioGRID) [PMID 36215168]; TRIO (BioGRID) [PMID 22939629]; TRNAU1AP (BioGRID) [PMID 34133714]; TSSC4 (BioGRID) [PMID 26186194, 33961781]; TXN2 (IntAct/BioGRID) [PMID 32296183]; TXNRD2 (BIND/BioGRID) [PMID 15694360]; U2AF1 (BioGRID) [PMID 22939629]; U2AF2 (BioGRID) [PMID 21536736]; UBC (BioGRID) [PMID 23314748]; UFL1 (BioGRID) [PMID 32807901]; UNKL (BioGRID) [PMID 32460013]; USB1 (IntAct/BioGRID) [PMID 26186194, 28514442, 33961781]; USHBP1 (IntAct/BioGRID) [PMID 32296183]; VASN (BioGRID) [PMID 22939629]; WDR5 (BioGRID) [PMID 33022573]; WDR83 (BioGRID) [PMID 33961781, 34133714]; WWP2 (BioGRID) [PMID 31048545]; XAB2 (IntAct/BioGRID) [PMID 28502770, 33961781]; YBX1 (BioGRID) [PMID 33361760]; YJU2 (IntAct/BioGRID) [PMID 26186194, 28514442, 33961781]; YJU2B (BioGRID) [PMID 33961781]; YPEL3 (BioGRID) [PMID 32296183]; ZBTB8B (BioGRID) [PMID 33961781].
BCAS2 interacts with ZC3H18 (BioGRID) [PMID 29298432]; ZDBF2 (BioGRID) [PMID 33961781]; ZMAT5 (BioGRID) [PMID 34133714]; ZNF521 (BioGRID) [PMID 32296183]; ZNF585A (BioGRID) [PMID 26496610]; ZRANB1 (BioGRID) [PMID 35944360]; ZWINT (IntAct/BioGRID) [PMID 32296183].
BCAS2 is in a complex with ACIN1 (CORUM) [PMID 12226669]; ALYREF (CORUM) [PMID 12226669]; AQR (CORUM) [PMID 12226669]; BUD13 (CORUM) [PMID 12226669]; BUD31 (CORUM) [PMID 12226669]; BZW1 (CORUM) [PMID 11101529]; CACTIN (CORUM) [PMID 12226669]; CD2BP2 (CORUM) [PMID 12226669]; CDC40 (CORUM) [PMID 12226669]; CDC5L (IntAct/CORUM) [PMID 11101529, 12226669, 14681455, 20176811, 23742842, 26381213]; CDK12 (CORUM) [PMID 12226669]; CFAP20 (CORUM) [PMID 12226669]; CIRBP (CORUM) [PMID 12226669]; CPSF6 (CORUM) [PMID 12226669]; CRNKL1 (CORUM) [PMID 12226669]; CTNNBL1 (IntAct/CORUM) [PMID 12226669, 14681455, 20176811, 23742842, 26381213]; CWC15 (IntAct/CORUM) [PMID 11101529, 12226669, 14681455, 20176811, 23742842, 26381213]; CWC22 (CORUM) [PMID 12226669]; DDX17 (CORUM) [PMID 12226669]; DDX23 (CORUM) [PMID 12226669]; DDX39B (CORUM) [PMID 12226669]; DDX3X (CORUM) [PMID 12226669]; DDX41 (CORUM) [PMID 12226669]; DDX46 (CORUM) [PMID 12226669]; DDX5 (CORUM) [PMID 12226669].
BCAS2 is in a complex with DHX15 (CORUM) [PMID 12226669]; DHX16 (CORUM) [PMID 12226669]; DHX38 (CORUM) [PMID 12226669]; DHX8 (CORUM) [PMID 12226669]; DHX9 (CORUM) [PMID 12226669]; DNAJC8 (CORUM) [PMID 12226669]; DYNC1H1 (CORUM) [PMID 11101529]; EFTUD2 (CORUM) [PMID 12226669]; EIF4A3 (CORUM) [PMID 12226669]; ESS2 (CORUM) [PMID 12226669]; GCN1 (CORUM) [PMID 11101529]; HSPA8 (IntAct/CORUM) [PMID 11101529, 14681455, 20176811, 23742842, 26381213]; HTATSF1 (CORUM) [PMID 12226669]; IGF2BP3 (CORUM) [PMID 12226669]; IK (CORUM) [PMID 12226669]; ILF2 (CORUM) [PMID 11101529]; ISY1 (CORUM) [PMID 12226669]; LSM2 (CORUM) [PMID 12226669]; LSM3 (CORUM) [PMID 12226669]; LSM4 (CORUM) [PMID 12226669]; LSM6 (CORUM) [PMID 12226669]; LSM7 (CORUM) [PMID 12226669]; LUC7L3 (CORUM) [PMID 12226669]; MAGOH (CORUM) [PMID 12226669]; MFAP1 (CORUM) [PMID 12226669].
BCAS2 is in a complex with MOV10 (CORUM) [PMID 12226669]; MTREX (CORUM) [PMID 12226669]; NCBP1 (CORUM) [PMID 12226669]; NCBP2 (CORUM) [PMID 12226669]; NUDT21 (CORUM) [PMID 12226669]; PABPC1 (CORUM) [PMID 12226669]; PAXBP1 (CORUM) [PMID 12226669]; PLRG1 (IntAct/CORUM) [PMID 11101529, 12226669, 14681455, 20176811, 23742842, 26381213]; PPIE (CORUM) [PMID 12226669]; PPIH (CORUM) [PMID 12226669]; PPIL1 (CORUM) [PMID 12226669]; PPIL2 (CORUM) [PMID 12226669]; PPIL3 (CORUM) [PMID 12226669]; PPM1D (CORUM) [PMID 11101529]; PPM1G (CORUM) [PMID 12226669]; PPP1CA (CORUM) [PMID 11101529]; PPWD1 (CORUM) [PMID 12226669]; PRKDC (CORUM) [PMID 11101529]; PRP4K (CORUM) [PMID 12226669]; PRPF18 (CORUM) [PMID 12226669]; PRPF19 (IntAct/CORUM) [PMID 11101529, 12226669, 14681455, 20176811, 23742842, 26381213]; PRPF3 (CORUM) [PMID 12226669]; PRPF31 (CORUM) [PMID 12226669]; PRPF4 (CORUM) [PMID 12226669]; PRPF40A (CORUM) [PMID 12226669].
BCAS2 is in a complex with PRPF6 (CORUM) [PMID 12226669]; PRPF8 (CORUM) [PMID 12226669]; PUF60 (CORUM) [PMID 12226669]; RBM15 (CORUM) [PMID 12226669]; RBM17 (CORUM) [PMID 12226669]; RBM22 (CORUM) [PMID 12226669]; RBM25 (CORUM) [PMID 12226669]; RBM39 (CORUM) [PMID 12226669]; RBM8A (CORUM) [PMID 12226669]; RBMX (CORUM) [PMID 11101529]; RNPS1 (CORUM) [PMID 12226669]; SART1 (CORUM) [PMID 12226669]; SCAF8 (CORUM) [PMID 11101529]; SF1 (CORUM) [PMID 12226669]; SF3A1 (CORUM) [PMID 12226669]; SF3A2 (CORUM) [PMID 12226669]; SF3A3 (CORUM) [PMID 12226669]; SF3B1 (CORUM) [PMID 11101529, 12226669]; SF3B2 (CORUM) [PMID 11101529, 12226669]; SF3B3 (CORUM) [PMID 12226669]; SF3B4 (CORUM) [PMID 11101529, 12226669]; SF3B6 (CORUM) [PMID 12226669]; SFI1 (CORUM) [PMID 11101529]; SFPQ (CORUM) [PMID 11101529]; SLU7 (CORUM) [PMID 12226669].
BCAS2 is in a complex with SMNDC1 (CORUM) [PMID 12226669]; SMU1 (CORUM) [PMID 12226669]; SNRNP200 (CORUM) [PMID 12226669]; SNRNP27 (CORUM) [PMID 12226669]; SNRNP40 (CORUM) [PMID 12226669]; SNRNP70 (CORUM) [PMID 12226669]; SNRPA (CORUM) [PMID 11101529, 12226669]; SNRPA1 (CORUM) [PMID 11101529, 12226669]; SNRPB (CORUM) [PMID 12226669]; SNRPB2 (CORUM) [PMID 12226669]; SNRPC (CORUM) [PMID 12226669]; SNRPD1 (CORUM) [PMID 11101529, 12226669]; SNRPD2 (CORUM) [PMID 11101529, 12226669]; SNRPD3 (CORUM) [PMID 11101529, 12226669]; SNRPE (CORUM) [PMID 12226669]; SNRPF (CORUM) [PMID 12226669]; SNRPG (CORUM) [PMID 12226669]; SNU13 (CORUM) [PMID 12226669]; SNW1 (CORUM) [PMID 12226669]; SPEN (CORUM) [PMID 12226669]; SRRM1 (CORUM) [PMID 11101529, 12226669]; SRRM2 (CORUM) [PMID 12226669]; SRRT (CORUM) [PMID 12226669]; SRSF1 (CORUM) [PMID 11101529, 12226669]; SRSF11 (CORUM) [PMID 12226669].
BCAS2 is in a complex with SRSF2 (CORUM) [PMID 11101529, 12226669]; SRSF3 (CORUM) [PMID 12226669]; SRSF4 (CORUM) [PMID 12226669]; SRSF5 (CORUM) [PMID 12226669]; SRSF6 (CORUM) [PMID 12226669]; SRSF7 (CORUM) [PMID 12226669]; SRSF9 (CORUM) [PMID 12226669]; SYF2 (CORUM) [PMID 12226669]; TCERG1 (CORUM) [PMID 12226669]; TCF4 (CORUM) [PMID 11101529]; TFIP11 (CORUM) [PMID 12226669]; THOC1 (CORUM) [PMID 12226669]; THOC2 (CORUM) [PMID 12226669]; THOC3 (CORUM) [PMID 12226669]; THOC5 (CORUM) [PMID 12226669]; THOC6 (CORUM) [PMID 12226669]; THOC7 (CORUM) [PMID 12226669]; TOP2A (CORUM) [PMID 11101529]; TRA2B (CORUM) [PMID 12226669]; TRIR (CORUM) [PMID 12226669]; TXNL4A (CORUM) [PMID 12226669]; U2AF1 (CORUM) [PMID 12226669]; U2AF2 (CORUM) [PMID 12226669]; U2SURP (CORUM) [PMID 12226669]; USP39 (CORUM) [PMID 12226669].
BCAS2 is in a complex with VIRMA (CORUM) [PMID 12226669]; WBP11 (CORUM) [PMID 12226669]; WTAP (CORUM) [PMID 12226669]; XAB2 (CORUM) [PMID 12226669]; ZNF207 (CORUM) [PMID 12226669].